GO term: deoxyhypusine synthase activity
Species: Saccharomyces cerevisiae S288C
Database: Gene Ontology annotations
Description: Catalysis of the reaction: [eIF5A-precursor]-lysine + spermidine = [eIF5A-precursor]-deoxyhypusine + propane-1,3-diamine. Four sub-reactions have been identified,in which the intermediates remain tightly associated with the enzyme: spermidine + NAD+ = dehydrospermidine + NADH; dehydrospermidine + [enzyme]-lysine = N-(4-aminobutylidene)-[enzyme]-lysine + propane-1,3-diamine; N-(4-aminobutylidene)-[enzyme]-lysine + [eIF5A-precursor]-lysine = N-(4-aminobutylidene)-[eIF5A-precursor]-lysine + [enzyme]-lysine; N-(4-aminobutylidene)-[eIF5A-precursor]-lysine + NADH + H+ = [eIF5A-precursor]-deoxyhypusine + NAD+.
Identifier: GO:0034038
Parent terms: is a transferase activity, transferring alkyl or aryl (other than methyl) groups
Aspect: molecular function
Evidence codes: IBA biological aspect of ancestor; IDA direct assay; IEA electronic annotation

Genes annotated directly (1):
- DYS1 (deoxyhypusine synthase): enables, IDA (has input HYP2; has input ANB1) PMID:7629166; IEA; IBA
